methyltransferase cap1 activity
Danio rerio, Gene Ontology annotations

Catalysis of the reaction: a 5'-end (N(7)-methyl 5'-triphosphoguanosine)-ribonucleoside in mRNA or snRNA + S-adenosyl-L-methionine = a 5'-end (N(7)-methyl 5'-triphosphoguanosine)-(2'-O-methyl-ribonucleoside) in mRNA or snRNA + S-adenosyl-L-homocysteine + H+. This activity catalyzes the methylation of the ribose on the first transcribed nucleotide of mRNAs and snRNAs.

Identifier: GO:0004483
Parent terms: is a O-methyltransferase activity; is a RNA methyltransferase activity
Aspect: molecular function
Evidence codes: IBA biological aspect of ancestor; IEA electronic annotation; ISS sequence or structural similarity

Genes annotated directly (2):
- cmtr1 (cap methyltransferase 1): enables, IEA; ISS; IBA
- cmtr2 (cap methyltransferase 2): enables, IBA
